Gene set: Top 500 up genes for SARS-CoV-2 infection in Rhesus macaques at Group 2 dose in PBMCs at 14 DPI from GSE156701
Species: Homo sapiens
Database: Enrichr library COVID-19 Related Gene Sets 2021
Study: GSE156701
Set type: gene sets from coronavirus studies: infection signatures, host interactors and screen hits
Resource: https://maayanlab.cloud/covid19/

Genes (451):
ABAT, ACAD11, ACOT13, ADAM12, ADAMTS7, ADAMTSL5, AGBL3, AGER, AKAP6, ALAS2, ALDH1L1, ALG8, ALKBH2, ALOX5, AMIGO2, ANKRD6, ANKS3, ANLN, ANO8, AQP1, ARHGEF16, ARHGEF3, ARIH2, ARMC9, ARV1,
ASB1, ASCC2, AXL, B3GNT9, B4GALNT4, BABAM1, BACE2, BAG1, BAG6, BCL2L1, BNIP3L, BOLA3, BPGM, BPI, BPIFC, BSDC1, BSG, BSN, BST1, C1QTNF6, CA4, CAPN12, CARHSP1, CCDC134, CCDC18,
CCHCR1, CCKBR, CCL4, CCL5, CCM2L, CCNB2, CCNI, CCS, CD177, CD2, CD244, CD3D, CDC25C, CDC34, CDK8, CENPV, CEP55, CHAF1A, CHCHD7, CIB2, CIRBP, CKAP2, CLIP4, CLPB, CLPX,
CLTCL1, CMAS, CMSS1, CNOT6, CNTNAP1, COMP, COX8A, CRTAM, CSPG5, CST7, CTSG, CX3CR1, CYB5D2, CYTH2, DAAM1, DCAF12, DCAF8, DDB1, DDX46, DEFA3, DHX29, DIAPH3, DIP2C, DLGAP3, DLGAP5,
DMWD, DOK6, DPEP2, DRC10, DSC3, DSCC1, DUSP4, DUSP8, E2F2, EFEMP2, EFNA3, ELANE, ELOF1, ENTPD3, EOGT, EPB41, EPB41L5, ESCO2, ESRP2, F8A1, FADS1, FAH, FAM117A, FAM161B, FAM185A,
FAM53A, FBXL15, FBXO40, FBXO7, FBXO9, FBXW2, FECH, FFAR3, FGFBP2, FHL2, FKBP8, FOXJ2, FRS3, FTL, FXN, FXYD7, GABARAPL2, GADD45A, GALT, GAPDHS, GATA1, GBP3, GCNT4, GCSH, GDF9,
GFI1, GGH, GIMAP7, GINS2, GIPC1, GLRX5, GMDS, GNB5, GOLGA7, GPNMB, GPR146, GPR171, GPSM2, GPX1, GPX4, GRAP2, GYPC, GZMA, GZMB, HBB, HCFC1R1, HDAC11, HECTD3, HIPK1, HK1,
HP, HSD11B1L, HYAL3, ICAM4, ICOS, IDI2, IFRD2, IGFBP7, IGLL1, IL17RC, IL17RE, IL23A, INPP1, IQCE, ISCA1, ITLN1, ITPR3, JOSD2, KBTBD12, KCNK1, KCNN4, KCTD3, KEL, KIF14, KIFC2,
KLHDC7B, KLHL5, KLRD1, LCN2, LIMS1, LIN7C, LRRC45, LSS, LTF, MAF1, MAGED2, MAN1A2, MAP4K5, MAPK11, MB21D2, MCF2L, MCM2, MCM6, MDK, MECR, MEIS3, MIMS2, MITD1, MMD, MND1,
MOB2, MRPS7, MRS2, MSRB3, MXD4, MXI1, MYO1D, NARS2, NBAS, NCAPD3, NCOA4, NDFIP1, NDUFA3, NECAB3, NECAP2, NFIX, NIPAL1, NIPSNAP3A, NKIRAS2, NLE1, NMUR1, NUCKS1, NUDT17, NUSAP1, ODF2L,
OGFOD2, OLFM4, ORC1, ORC4, ORM1, OSBPL7, OSR2, PAQR9, PBX4, PCED1B, PDK1, PDS5B, PEX11G, PGA4, PGRMC1, PHB2, PHF14, PHKA1, PHLPP2, PHYHD1, PIF1, PIGO, PIGQ, PIM1, PIP4K2A,
PITHD1, PIWIL1, PJA1, PKD1, PLCL2, PLGRKT, PLRG1, PLSCR1, PNPLA2, POC1A, PODXL, POP4, PORCN, PPDPF, PPM1A, PPP1CB, PPP1R14C, PPP1R16A, PRDX2, PRG2, PRG3, PRR5, PRSS56, PRSS57, PSMC5,
PSMD7, PSME4, PSMF1, PTGR1, PTTG1, PUS1, PUS10, PUS7L, PXDC1, QPCTL, RAB39B, RAB3IL1, RAB42, RAB5A, RAB9B, RAD23A, RAD51, RAP1A, RAPGEF2, RBM38, RCN1, RGCC, RGS10, RGS3, RHEBL1,
RIOK3, RMND5A, RNF10, RNF123, RNF126, RNF187, RNF214, RNF217, ROR2, RPS12, RSAD1, RWDD3, S100A16, S1PR5, SARS2, SEC61A2, SELENBP1, SEMA4C, SF3A2, SH2D1A, SH3RF2, SIAE, SIAH3, SKA1, SKP1,
SLA2, SLC14A1, SLC16A1, SLC22A5, SLC25A20, SLC25A39, SLC25A42, SLC26A6, SLC38A5, SLC46A3, SLC7A5, SMAP1, SNCA, SNX19, SORBS1, SPC24, SPIN1, SRSF5, SSBP3, ST6GALNAC4, STK17A, STK32C, STOM, STOML1, STRADB,
SUOX, TARP, TAX1BP1, TBC1D17, TESC, TFR2, TIPE1, TMCC2, TMEM187, TMEM245, TMEM45A, TMEM80, TMEM8B, TMIGD2, TNK1, TNS1, TOP1MT, TOP2A, TPM1, TPM2, TREX2, TRIM21, TRIM58, TRMT1, TRMT2B,
TRPV2, TSPAN2, TSSK3, TSTD2, TTC23, TTC28, TTC39C, UBA7, UBALD1, UBB, UBE2H, UBE2O, UBE4B, UBXN6, UCP2, UNC45B, VANGL1, VCF1, VNN1, VPS33A, VWA3A, VWA5B2, VWA8, WDHD1, WDR4,
WDR7, WDR83OS, WFIKKN1, WNK1, WSB2, XG, XK, XPO1, YPEL4, ZBED11, ZBTB22, ZBTB25, ZBTB44, ZC4H2, ZER1, ZFAND1, ZFAND2B, ZG16, ZNF17, ZNF277, ZNF575, ZNF596, ZNF827, ZNF880, ZSCAN5A,
ZSWIM7
